GO term: SUMO activating enzyme activity
Species: Aspergillus nidulans FGSC A4
Database: Gene Ontology annotations
Description: Catalysis of the activation of the proteolytically processed small ubiquitin-related modifier SUMO, through the formation of an ATP-dependent high-energy thiolester bond.
Identifier: GO:0019948
Synonyms: SMT3 activating enzyme; SUMO E1 activator enzyme
Parent terms: is a ubiquitin-like modifier activating enzyme activity
Aspect: molecular function
Evidence codes: IBA biological aspect of ancestor; IEA electronic annotation; IMP mutant phenotype

Genes annotated directly (1):
- ANIA_02450 (E1 ubiquitin-activating protein ubaB): enables, IMP PMID:24279728; IBA; IEA
